GO Cellular Component GeneRIF
Organism: Caenorhabditis elegans
Source: WormEnrichr
Each entry lists genes linked to the term through PubMed papers that mention both.

apg-1, pkd-2, let-23, dab-1, arf-5, unc-101, agef-1 (AP-1 adaptor complex (GO:0030121))
set-1, lin-4, hsp-16.2, cdk-9, dcr-1, rsr-2, snpc-4 (DNA-directed RNA polymerase I complex (GO:0005736))
set-1, lin-4, hsp-16.2, cdk-9, dcr-1, rsr-2, snpc-4 (DNA-directed RNA polymerase complex (GO:0000428))
vang-1, prkl-1, pab-1, cgh-1, ceh-13, nhl-2, dsh-1 (P-body (GO:0000932))
rrf-3, rde-12, eri-5, dcr-1, elli-1, csr-1, ego-1 (RNA-directed RNA polymerase complex (GO:0031379))
smn-1, rap-1, ral-1, dpy-21, vpr-1, drh-3, sta-1, drh-1 (RNAi effector complex (GO:0031332))
usip-1, let-756, smu-2, smu-1, sart-3, unc-93 (U1 snRNP (GO:0005685))
uaf-1, usip-1, mog-2, teg-1, sart-3 (U2 snRNP (GO:0005686))
uaf-1, usip-1, cdc-25.1, teg-1, sart-3 (U5 snRNP (GO:0005682))
pkc-2, lov-1, mec-2, pkd-2, cng-3, hgrs-1, stam-1 (cation channel complex (GO:0034703))
cdc-37, par-6, rga-4, lgl-1, rga-3, lin-5, gpr-1, gpr-2 (cell cortex part (GO:0044448))
set-17, capg-1, wapl-1, lem-3, scc-3 (chromosome (GO:0005694))
fcho-1, rab-35, rme-6, rab-5, tbc-8 (clathrin-coated vesicle (GO:0030136))
fcho-1, sar-1, sec-23, rab-35, tfg-1, rme-6, rab-5, tbc-8 (coated vesicle (GO:0030135))
tank-1, npp-16, ima-2, ife-2, msh-5, lin-41, cdk-1 (condensed chromosome (GO:0000793))
zyg-11, ubc-18, cif-1, mel-26, cand-1, ari-1.1 (cullin-RING ubiquitin ligase complex (GO:0031461))
unc-108, lst-4, snx-1, arl-8, mtm-3 (early phagosome (GO:0032009))
xbp-1, crt-1, calu-1, pgp-3, agl-1, srp-2 (endoplasmic reticulum lumen (GO:0005788))
pgl-1, zif-1, vbh-1, mbk-2, nos-2, cul-2, glh-1 (germ plasm (GO:0060293))
dlg-1, lmn-1, erm-1, mua-6, sma-5 (intermediate filament cytoskeleton (GO:0045111))
unc-42, uaf-1, usp-46, npr-9, fax-1, glr-1 (ionotropic glutamate receptor complex (GO:0008328))
unc-119, unc-6, unc-51, unc-73, sax-3, unc-61 (main axon (GO:0044304))
nhr-64, ctl-2, ctl-1, gstk-1, gstk-2, klf-3, agxt-1 (microbody (GO:0042579))
dhc-1, cdk-5, unc-116, unc-16, cls-1, cls-3, bicd-1, cls-2 (microtubule plus-end (GO:0035371))
let-721, haf-1, cps-6, clpp-1, atfs-1 (mitochondrial matrix (GO:0005759))
sod-2, sod-3, fat-1, mma-1, nuo-1 (mitochondrial respiratory chain complex IV (GO:0005751))
isp-1, lin-3, vha-20, pop-1, sys-1 (nuclear body (GO:0016604))
set-17, capg-1, wapl-1, lem-3, scc-3 (nucleus (GO:0005634))
spd-2, sas-4, tbg-1, sas-7, cdk-1 (pericentriolar material (GO:0000242))
let-7, rack-1, ife-4, gld-4, ife-1, gld-2, fem-3 (polysome (GO:0005844))
his-71, his-72, pam-1, ima-2, imb-1 (pronucleus (GO:0045120))
unc-89, vps-22, vps-36, csq-1, vps-25 (sarcoplasmic reticulum (GO:0016529))
rbd-1, cep-1, eif-1, eif-2beta, wdr-46, skn-1 (small ribosomal subunit (GO:0015935))
lin-35, smu-2, rsr-2, cacn-1, smu-1, unc-93 (spliceosomal complex (GO:0005681))
unc-45, unc-54, ina-1, unc-82, cpna-1 (striated muscle myosin thick filament (GO:0005863))
chc-1, sar-1, dab-1, itsn-1, maa-1 (vesicle coat (GO:0030120))
